cell physiology phenotype
Caenorhabditis elegans, WormBase phenotype annotations

Animals exhibit variations at the cellular level, but not necessarily restricted to a single cell, in any physical or chemical process required for the cell to carry out its normal functions or be able to perceive and respond to stimuli, compared to control animals.

Identifier: WBPhenotype:0000536
Synonyms: cell physiology abnormal; cell physiology variant
Parent terms: is a physiology phenotype
Child terms with annotated genes: intestinal cell proliferation variant (2); M lineage variant (15); AB lineage variant (12); P lineages variant (56); cell secretion variant (307); nuclear division variant (230); nuclear positioning variant (332); cell homeostasis metabolism variant (1211); cell death variant (828); cell cycle variant (1024); cell division variant (1442); embryonic cell physiology variant (426); Q lineage variant (5); B lineage variant (6); C lineage variant (7); E lineage variant (15); MS lineage variant (5); D lineage variant (2); epithelial cell physiology variant (55); germ cell physiology variant (827); gland cell physiology variant (1); muscle cell physiology variant (115); peroxisome physiology variant (3); chromosome condensation variant (225); coelomocyte physiology variant (49); lysosome organization biogenesis variant (29); vesicle trafficking variant (798); membrane trafficking variant (51); cell membrane physiology variant (13); chromosome decondensation variant (4); centrosome dynamics variant (7); calcium mediated signaling variant (9); plasma membrane composition variant (3); lysosome homeostasis abnormal (4); neuron physiology phenotype (74); cytoplasmic streaming phenotype (80); cellular calcium level abnormal (4); cell growth variant (2)
Further genes annotated only to more specific terms: 3163

Genes whose perturbation gives this phenotype (5):
- cca-1 (Voltage-dependent T-type calcium channel subunit alpha): (allele) WBPaper00039865
- dat-1 (Sodium-dependent dopamine transporter): (allele) WBPaper00041219
- egl-19 (Voltage-dependent L-type calcium channel subunit alpha): (allele) WBPaper00039865
- egl-45 (Eukaryotic translation initiation factor 3 subunit A): (allele) WB:WBVar00089875
- unc-2 (Voltage-dependent calcium channel type A subunit alpha-1): (allele) WBPaper00039865
